# NKRF human tf ARCHS4 coexpression

Organism: Homo sapiens
Source: Enrichr library ARCHS4 TFs Coexp
Set type: genes whose expression correlates most with the named gene across public RNA-seq samples
Resource: http://amp.pharm.mssm.edu/archs4

Genes (299):
RP11-718B12.5, RPL37P25, GTF3C4, HEATR1, FTSJ3, SUPV3L1, USP48, SLC9A6, RPL5P32, ATG101, FABP5P10, CHAMP1, NCAPG2, TOMM40, SF3B3, MKI67, SPEN, HSP90AB1, NUDC, HMGB1P41, VIRMA, ABCE1, AL109927.1, PJVK, ZNF582,
EIF4A3, SPRING1, STIP1, RUMY4, SSRP1, FBXO5, FKBP4, SNRNP40, KLHL15, BAG3, WBP11, BRD2, C4orf50, DCAF13, RP6-24A23.6, KIF4A, PHF14, SMAD4, TAF15, URB2, EIF5, HSPA12A, GPATCH4, CPSF6, GTF2IRD1P1,
PRPF19, CCDC117, ATP8A2, HSPA8, CNOT1, MRTO4, RP11-451O13.1, GAD1, QRICH2, RACGAP1, TSR1, SMG8, HNRNPAB, CTD-2651B20.2, CCT3, RP11-609L3.1, TICRR, EPRS1, UBQLN1, PRPF38A, SRPK1, THG1L, SP3, CCT2, RP11-15E18.5,
MKI67P1, MDC1, KNOP1P2, C5orf34, RFWD3, FOXC1, PRPF8, ASNS, USP37, KRR1, NSUN2, PPP2CA, PLAGL2, HSPD1, HMGXB3, ISL2, PGAM5, SF3B2, CCT4, AC133141.1, BEND5, NECAP1, CLGN, NT5DC1, RP11-39E3.4,
HNRNPU, C18ORF21, GAPVD1, AVEN, RPSAP13, NUP188, LRPPRC, MARCHF7, RMI1, EIF4EP5, GGT4P, DCTN4, SRM, MYBL2, MCM4, EMSY, HNRNPL, SERBP1, YRDC, TAF4B, AC003005.4, CDC6, SESN2, ZFR, RLIM,
TMED8, NOP14, HSP90AA1, CYCSP38, SOBP, PPP1R8, CCT6A, FAHD2B, XPO1, FBXO45, CEP15, NOC2L, PDCD11, HUS1, KPNB1, TCP1, EEF1G, SENP3, HOXD13, PLRG1, SLC35F1, KHDRBS1, PPP5C, TCOF1, YWHAB,
RP11-667M19.9, AACSP1, CCT5, BRCA1, ADIPOR2, ASNSD1, USP1, HPRT1, TOMM20, C1QBP, HASPIN, WDR5, HMGB3P24, PJA2, NIF3L1, HNRNPF, ST13P20, RP11-51F16.9, PRDM12, CHORDC1, DDX21, RP3-468K18.6, SMC4, RPS3P2, ZNF639,
NUDT21, TENT2, GTPBP4, RPL31P52, ZKSCAN2, DNAJA1, PAIP1, SMC1A, RP11-474D14.2, MCM7, TWNK, PRPF38B, UPP1, EIF3B, BANF2, KBTBD3, RP11-744D14.1, IER5, GLCE, YBEY, RPL23AP45, OACYLP, SUCLA2P1, RP11-428P16.2, RP11-760D2.10,
PIP5K1A, UTP6, CDCA5, CLTC, DCLRE1B, HNRNPR, COA7, PRKDC, UBA2, LINC02693, KHSRP, LRRC49, PDSS1, BRD7P1, TPX2, NUP205, EFTUD2, DNAJA4, HSPA9, SMARCC1, PRMT5, MED1, FAF1, ARCN1, AC066692.3,
RRP1B, GNL2, ZBTB21, NOLC1, DHFR, HNRNPA3, IRF4, RPL12P18, ZNF28, BCOR, LAS1L, RAE1, DHX15, NDC1, CCSAP, RWDD2A, DKC1, XPO5, AHCTF1, KIF2C, CTPS1, RP11-462H3.2, GRM5, DHX30, TFDP1,
BAZ1B, GPR158, TARS1, SAMD8, SART3, PHF13, TBC1D4, ZFP2, IRS4, PA2G4, CKAP5, YARS1, IPO7, ZNF174, PES1, ETF1, HSPH1, RNF40, GART, DDHD2, LRRIQ4, TOPBP1, RPL4, MCM6, MT1XP1,
RCC1, NUP153, ZFAND2A, PARP1, EXO1, GABPA, ESPL1, CDC25A, ATF4, PAIP1P1, INCENP, APC, DHX9, ZNF597, ZNF271P, OCLN, TSNAX-DISC1, CHERP, RPSA, KIF3C, RP3-408N23.4, MYBBP1A, COPS2, TRAP1
